positive regulation of cell activation
Homo sapiens, Harmonizome dataset GO Biological Process Annotations 2023

Any process that activates or increases the frequency, rate or extent of activation. (Gene Ontology, GO_0050867)

Link: http://amigo.geneontology.org/amigo/term/GO_0050867
Set type: biological process
Association: gene-biological process associations from curated gene annotations
Measurement: association by literature curation

Genes (16):
- CAPN3 (calpain 3)
- FLNA (filamin A)
- GP1BA (glycoprotein Ib platelet subunit alpha)
- GP1BB (glycoprotein Ib platelet subunit beta)
- GP5 (glycoprotein V platelet)
- GP9 (glycoprotein IX platelet)
- JAK2 (Janus kinase 2)
- LILRA2 (leukocyte immunoglobulin like receptor A2)
- LILRP2 (leukocyte immunoglobulin-like receptor pseudogene 2)
- PLA2G4A (phospholipase A2 group IVA)
- PLEK (pleckstrin)
- RPS6KA1 (ribosomal protein S6 kinase A1)
- SELP (selectin P)
- SOX15 (SRY-box transcription factor 15)
- TLR4 (toll like receptor 4)
- TTBK1 (tau tubulin kinase 1)
